Phenotype: normal cellular cysteine level
Species: Schizosaccharomyces pombe
Database: PomBase single-locus phenotype annotations
Description: A cell phenotype observed in the vegetative growth phase of the life cycle in which the amount of L-cysteine measured in the cell is normal (i.e. indistinguishable from wild type).
Identifier: FYPO:0001726
Synonyms: normal cellular cysteine level during vegetative growth; normal cellular L-cysteine level; normal level of cysteine in cell
Parent terms: is a normal level of substance in cell during vegetative growth
Child terms with annotated genes: normal vacuolar cysteine level (1)

Genes whose perturbation gives this phenotype (1):
- vma1 (V-type ATPase V1 domain-containing subunit A): vma1delta (deletion, Substance quantification) PMID:19734666
